XYLT1-CDG
Homo sapiens, Orphanet rare diseases and associated genes

A rare congenital disorder of glycosylation characterized by moderate intellectual disability, short stature, mild skeletal changes and distinctive facial features with coarse face, synophyrs and deep nasolabial ridges. Skeletal features include broad ribs, stocky long bones, short femoral necks with coxa valga, clinodactyly and broad thumbs.

Identifier: ORPHA:370930
Parent terms: is a Congenital disorder of glycosylation with developmental anomaly; is a Multiple congenital anomalies/dysmorphic syndrome-intellectual disability; is a Disorder of O-xylosylglycan synthesis; is a Congenital disorder of glycosylation with neurological involvement; is a Genetic multiple congenital anomalies/dysmorphic syndrome-intellectual disability

Associated genes (1):
- XYLT1 (xylosyltransferase 1): disease-causing germline mutation(s) (loss of function), PMID:23982343
